leukoencephalopathy with vanishing white matter
Caenorhabditis elegans, Alliance of Genome Resources disease annotations

A leukodystrophy characterized by variable neurologic features resulting from deficiency in astrocyte maturation, including progressive cerebellar ataxia, spasticity, and cognitive impairment associated with white matter lesions on brain imaging with onset from early infancy to adulthood.

Identifier: DOID:0060868
Synonyms: CACH; CACH/VWM; childhood ataxia with central nervous system hypomyelination; childhood ataxia with central nervous system hypomyelinization; VANISHING WHITE MATTER DISEASE; vanishing white matter leukodystrophy
Parent terms: is a autosomal recessive disease; is a leukodystrophy; is a ovarian disease; is a Leukoencephalopathies
Child terms with annotated genes: leukoencephalopathy with vanishing white matter 5 (1); leukoencephalopathy with vanishing white matter 4 (1); leukoencephalopathy with vanishing white matter 3 (1); leukoencephalopathy with vanishing white matter 2 (1); leukoencephalopathy with vanishing white matter 1 (1)
Evidence codes: IEA electronic annotation

Associated genes (5):
- eif-2Balpha (Translation initiation factor eIF2B subunit alpha): implicated via orthology, IEA based on GCN3 (Sce)
- eif-2Bbeta (Translation initiation factor eIF2B subunit beta): implicated via orthology, IEA based on EIF2B2 (Hsa), GCD7 (Sce)
- eif-2Bdelta (Translation initiation factor eIF2B subunit delta): implicated via orthology, IEA based on Eif2b4 (Mmu), GCD2 (Sce)
- eif-2Bepsilon (Translation initiation factor eIF2B subunit epsilon): implicated via orthology, IEA based on EIF2B5 (Hsa), Eif2b5 (Mmu), GCD6 (Sce), eif2b5 (Dre)
- eif-2Bgamma (Translation initiation factor eIF2B subunit gamma): implicated via orthology, IEA based on eif2b3 (Dre)
